mesothoracic phragma
Drosophila melanogaster, Alliance of Genome Resources curated wild-type expression

Infolding of the cuticle in the adult lateral mesothorax that forms from the external pleural cleft. It acts as a support for the wing and the leg articulation.

Identifier: FBbt:00004608
Synonyms: mesophragma; phragma 2
Parent terms: is a phragma; part of mesothoracic pleurum

Genes expressed here (2):
- Tep4 (Thioester-containing protein 4): (adult stage, RNA in situ) PMID:21063077
- Mcr (Macroglobulin complement-related): (adult stage, RNA in situ) PMID:21063077
